Organism: Homo sapiens
Source: miEAA, GO Annotations indirect mature

microRNAs (38):
- hsa-miR-10a-5p
- hsa-miR-10b-5p
- hsa-miR-1180-3p
- hsa-miR-1249-5p
- hsa-miR-130b-5p
- hsa-miR-1323
- hsa-miR-3184-3p
- hsa-miR-339-5p
- hsa-miR-3682-3p
- hsa-miR-371a-5p
- hsa-miR-371b-5p
- hsa-miR-372-5p
- hsa-miR-373-5p
- hsa-miR-4263
- hsa-miR-4293
- hsa-miR-4421
- hsa-miR-4645-3p
- hsa-miR-4684-5p
- hsa-miR-4753-3p
- hsa-miR-4786-5p
- hsa-miR-4799-5p
- hsa-miR-4802-5p
- hsa-miR-520d-3p
- hsa-miR-548o-3p
- hsa-miR-5699-3p
- hsa-miR-576-5p
- hsa-miR-593-3p
- hsa-miR-616-5p
- hsa-miR-6515-5p
- hsa-miR-6732-3p
- hsa-miR-6797-5p
- hsa-miR-6809-3p
- hsa-miR-6818-3p
- hsa-miR-6849-3p
- hsa-miR-6895-3p
- hsa-miR-93-3p
- hsa-miR-942-5p
- hsa-miR-9500

microRNA set: IMP cyclohydrolase activity (GO:0003937)
